Gene list: Anthrax disease
Species: Homo sapiens
Database: Enrichr library DisGeNET
Set type: genes associated with a disease
Resource: https://www.disgenet.org

Genes (39):
ADAMTS13, ANTXR1, ANTXR2, ARAP3, BRAF, CALR, COL11A2, CXCL8, EPHB2, ERBB2, GALNS, GAST, HIF1A, HNP1, IMMT, ITIH4, KIF1C, LRP5, LRP6, MAP2K1, MAP3K8, MAPK1, MEFV, MMP14, NLRC4,
NOD2, PAGR1, PARP1, PLA2G1B, PLA2G2A, PLB1, PLG, RAB8A, SELP, SELPLG, SET, SULT1E1, VWF, YWHAZ
